# utilization of carbon source: absent (oleic acid)

Organism: Saccharomyces cerevisiae S288C
Source: Saccharomyces Genome Database phenotype annotations

Genes whose perturbation gives this phenotype (17):
- RML2 (mitochondrial 54S ribosomal protein uL2m RML2): conditional, classical genetics, elevated temperature (36°C), conditional for growth on oleic acid (YNO) containing media PMID:10320805
- PIP2 (oleate-activated transcription factor PIP2): null, classical genetics PMID:8670793
- PEX12 (ubiquitin-protein ligase peroxin 12): null, classical genetics PMID:11370741
- POX1 (acyl-CoA oxidase): null, classical genetics, similar results for growth on either linoleic acid or petroselinic acid PMID:9450993
- PEX8 (Pex8p): null, classical genetics PMID:10652355
- PEX6 (AAA family ATPase peroxin 6): null, classical genetics PMID:8241279; reduction of function, classical genetics PMID:8241279
- DJP1 (Djp1p): reduction of function, classical genetics PMID:7507454
- NMT1 (glycylpeptide N-tetradecanoyltransferase NMT1): conditional, classical genetics, permissive temperature (22°C), unable to grow in the presence of oleic acid at temperatures between 22 and 37 deg C PMID:4590462
- PEX4 (E2 ubiquitin-protein ligase peroxin 4): reduction of function, classical genetics PMID:2568633
- GAL11 (Gal11p): null, classical genetics PMID:19056732
- PEX15 (Pex15p): reduction of function, classical genetics PMID:7507454
- PEX13 (peroxin PEX13): reduction of function, classical genetics PMID:7507454
- PAN1 (actin cytoskeleton-regulatory complex protein PAN1): conditional, classical genetics, unable to grow on oleic-acid-containing medium (aka Oleate-) PMID:16171804
- OAF1 (oleate-activated transcription factor OAF1): null, classical genetics, media lacking glycerol PMID:8662598; null, classical genetics PMID:19056732
- PEX11 (Pex11p): null, classical genetics PMID:7860627
- PEX7 (Pex7p): null, classical genetics PMID:7957058; unspecified, classical genetics PMID:7957058
- PEX1 (AAA family ATPase peroxin 1): reduction of function, classical genetics PMID:2568633

Parent terms: is a utilization of carbon source: absent
